Gene list: PMC6219086 F5
Species: Homo sapiens
Database: Enrichr library PFOCR Pathways 2023
Study: PMC6219086
Set type: genes read from a pathway figure of a published paper
Resource: https://pfocr.wikipathways.org/

Genes (38):
APC, AXIN2, CREBBP, CRP, DVL2, DVL3, EP300, FOXD3, JUN, MAPK10, MMP7, MYC, NANOG, NFYA, NKD2, PLAU, PPARD, PPP2R2A, PPP2R2D, PPP2R3A, PRKCA, PRKCB, PRKCD, PRKCE, PRKCG,
PRKCH, PRKCI, PRKCZ, RHOA, SOX2, TCF7L2, WNT10A, WNT2, WNT2B, WNT3, WNT4, WNT7A, ZBTB33
